microRNA set: Signaling pathways regulating pluripotency of stem cells (part 2 of 2)
Species: Homo sapiens
Database: miEAA, KEGG mature

microRNAs, continued:
hsa-miR-6769a-5p, hsa-miR-103a-2-5p, hsa-miR-4760-5p, hsa-miR-8061, hsa-miR-301b-3p, hsa-miR-326, hsa-miR-4471, hsa-miR-148a-5p, hsa-miR-873-3p, hsa-miR-3155b, hsa-miR-6795-5p, hsa-miR-34b-5p, hsa-miR-4632-3p, hsa-miR-129-2-3p, hsa-miR-2113, hsa-miR-193b-5p, hsa-miR-6891-3p, hsa-miR-26a-5p, hsa-miR-377-3p, hsa-miR-4649-3p, hsa-miR-4271, hsa-miR-6789-3p, hsa-miR-3659, hsa-miR-141-3p, hsa-miR-4477a,
hsa-miR-6750-5p, hsa-miR-302a-3p, hsa-miR-338-5p, hsa-miR-26a-1-3p, hsa-miR-138-5p, hsa-miR-302d-3p, hsa-miR-6867-5p, hsa-miR-135a-5p, hsa-miR-4282, hsa-miR-4783-5p, hsa-miR-4753-5p, hsa-miR-6088, hsa-miR-4686, hsa-miR-8080, hsa-miR-6741-3p, hsa-miR-200a-5p, hsa-miR-499a-3p, hsa-miR-5047, hsa-miR-4667-3p, hsa-miR-3657, hsa-miR-520f-5p, hsa-miR-4287, hsa-miR-4666b, hsa-miR-4272, hsa-miR-4638-3p,
hsa-miR-572, hsa-miR-4524a-5p, hsa-miR-1294, hsa-miR-7160-3p, hsa-miR-331-5p, hsa-miR-6831-3p, hsa-miR-4713-3p, hsa-miR-3154, hsa-miR-4447, hsa-miR-4802-3p, hsa-miR-6785-3p, hsa-miR-519b-5p, hsa-miR-2861, hsa-miR-934, hsa-miR-3936, hsa-miR-7150, hsa-miR-4761-3p, hsa-miR-93-5p, hsa-miR-1307-3p, hsa-miR-302d-5p, hsa-miR-6770-3p, hsa-miR-362-3p, hsa-miR-6803-5p, hsa-miR-3129-5p, hsa-miR-6736-3p,
hsa-miR-582-3p, hsa-miR-505-5p, hsa-miR-5090, hsa-miR-3148, hsa-miR-411-5p, hsa-miR-4482-3p, hsa-miR-548f-5p, hsa-miR-4645-5p, hsa-miR-200c-3p, hsa-miR-99b-5p, hsa-miR-4742-3p, hsa-miR-519a-5p, hsa-miR-196b-5p, hsa-miR-92a-1-5p, hsa-miR-4755-5p, hsa-miR-1284, hsa-miR-95-5p, hsa-miR-4299, hsa-miR-4650-5p, hsa-miR-488-3p, hsa-miR-181b-2-3p, hsa-miR-4476, hsa-miR-493-5p, hsa-miR-7703, hsa-miR-455-5p,
hsa-miR-1253, hsa-miR-31-3p, hsa-miR-4510, hsa-miR-6716-5p, hsa-miR-4524a-3p, hsa-miR-2467-3p, hsa-miR-551b-5p, hsa-miR-760, hsa-miR-6799-5p, hsa-miR-1468-3p, hsa-miR-1236-3p, hsa-miR-4742-5p, hsa-miR-4465, hsa-miR-5187-5p, hsa-miR-4668-3p, hsa-miR-1271-5p, hsa-miR-891a-3p, hsa-miR-608, hsa-miR-99a-5p, hsa-miR-1245a, hsa-miR-3160-3p, hsa-miR-154-5p, hsa-miR-6824-3p, hsa-miR-15b-5p, hsa-miR-548bb-3p,
hsa-miR-888-5p, hsa-miR-539-3p, hsa-miR-3150b-3p, hsa-miR-7107-5p, hsa-miR-29c-3p, hsa-miR-144-3p, hsa-miR-518d-3p, hsa-miR-6770-5p, hsa-miR-4291, hsa-miR-6745, hsa-miR-4781-3p, hsa-miR-450b-3p, hsa-miR-6872-3p, hsa-miR-190b-5p, hsa-miR-3529-5p, hsa-miR-4424, hsa-miR-6847-3p, hsa-miR-4671-3p, hsa-miR-616-3p, hsa-miR-16-2-3p, hsa-miR-2355-3p, hsa-miR-5100, hsa-miR-6073, hsa-miR-204-5p, hsa-miR-6810-5p,
hsa-miR-222-3p, hsa-miR-211-5p, hsa-miR-297, hsa-miR-3977, hsa-miR-6513-5p, hsa-let-7f-2-3p, hsa-miR-2052, hsa-miR-210-3p, hsa-miR-4680-5p, hsa-miR-4659a-5p, hsa-miR-6731-5p, hsa-miR-6864-3p, hsa-miR-8063, hsa-miR-548am-3p, hsa-miR-744-5p, hsa-miR-1181, hsa-miR-3128, hsa-miR-4695-5p, hsa-miR-3611, hsa-miR-5706, hsa-miR-3649, hsa-miR-613, hsa-miR-4661-5p, hsa-miR-335-3p, hsa-miR-520g-3p,
hsa-miR-670-5p, hsa-miR-138-2-3p, hsa-miR-214-5p, hsa-miR-20a-5p, hsa-miR-4709-3p, hsa-miR-5588-3p, hsa-miR-6165, hsa-miR-6721-5p, hsa-miR-3190-3p, hsa-miR-409-5p, hsa-miR-7111-5p, hsa-miR-583, hsa-miR-3143, hsa-miR-432-3p, hsa-miR-8076, hsa-miR-548at-5p, hsa-miR-4768-5p, hsa-miR-580-3p, hsa-miR-4797-5p, hsa-miR-4727-5p, hsa-miR-3934-5p, hsa-miR-6880-5p, hsa-miR-4433b-5p, hsa-miR-6501-3p, hsa-miR-6737-3p,
hsa-miR-548aa, hsa-miR-7851-3p, hsa-miR-513a-5p, hsa-miR-4279, hsa-miR-6811-5p, hsa-miR-4655-5p, hsa-miR-132-3p, hsa-miR-4652-5p, hsa-miR-6887-5p, hsa-miR-6072, hsa-miR-4638-5p, hsa-miR-373-5p, hsa-miR-3161, hsa-miR-5196-3p, hsa-miR-625-5p, hsa-miR-4733-5p, hsa-miR-6795-3p, hsa-miR-490-3p, hsa-miR-432-5p, hsa-miR-3622a-3p, hsa-miR-4735-5p, hsa-miR-124-3p, hsa-miR-184, hsa-miR-559, hsa-miR-3170,
hsa-miR-527, hsa-miR-548a-5p, hsa-miR-217-5p, hsa-miR-518a-5p, hsa-miR-7152-5p, hsa-miR-4519, hsa-miR-5690, hsa-miR-4729, hsa-miR-4643, hsa-miR-6837-3p, hsa-miR-503-5p, hsa-miR-6871-5p, hsa-miR-4784, hsa-miR-423-5p, hsa-miR-568, hsa-miR-6776-3p, hsa-miR-205-5p, hsa-miR-523-5p, hsa-miR-323a-3p, hsa-miR-4654, hsa-miR-4452, hsa-miR-4731-3p, hsa-miR-30d-5p, hsa-miR-942-5p, hsa-miR-3921,
hsa-miR-5695, hsa-miR-302b-3p, hsa-miR-4707-3p, hsa-miR-6861-5p, hsa-miR-548ay-5p, hsa-miR-548y, hsa-miR-3123, hsa-let-7b-5p, hsa-miR-4443, hsa-miR-133b, hsa-miR-6866-3p, hsa-miR-6889-3p, hsa-miR-548aq-3p, hsa-miR-8064, hsa-miR-6870-5p, hsa-miR-34b-3p, hsa-miR-3972, hsa-miR-133a-3p, hsa-miR-6516-3p, hsa-miR-765, hsa-miR-570-5p, hsa-miR-218-1-3p, hsa-miR-4677-3p, hsa-miR-4757-5p, hsa-miR-200b-5p,
hsa-miR-15a-3p, hsa-miR-4678, hsa-miR-7158-3p, hsa-miR-3973, hsa-miR-548aj-3p, hsa-miR-518d-5p, hsa-miR-892b, hsa-miR-376b-3p, hsa-miR-10b-5p, hsa-miR-4307, hsa-miR-3665, hsa-miR-4433b-3p, hsa-miR-6739-5p, hsa-miR-6811-3p, hsa-miR-499a-5p, hsa-miR-92a-2-5p, hsa-miR-4776-5p, hsa-miR-200b-3p, hsa-miR-6768-5p, hsa-miR-4674, hsa-miR-5089-3p, hsa-miR-193a-5p, hsa-miR-6755-5p, hsa-miR-4690-5p, hsa-miR-6768-3p,
hsa-miR-1285-3p, hsa-miR-708-5p, hsa-miR-6845-3p, hsa-miR-545-5p, hsa-miR-936, hsa-miR-421, hsa-miR-5685, hsa-miR-7109-3p, hsa-miR-5008-3p, hsa-miR-4776-3p, hsa-miR-487a-3p, hsa-miR-6752-5p, hsa-miR-4680-3p, hsa-miR-302c-5p, hsa-miR-379-5p, hsa-miR-506-5p, hsa-miR-3180-5p, hsa-miR-134-5p, hsa-miR-5006-5p, hsa-miR-4757-3p, hsa-miR-6124, hsa-miR-486-3p, hsa-miR-6801-3p, hsa-miR-4297, hsa-miR-323a-5p,
hsa-miR-3191-5p, hsa-miR-383-5p, hsa-miR-4330, hsa-miR-489-3p, hsa-miR-4698, hsa-miR-548c-5p, hsa-miR-6893-3p, hsa-miR-4708-5p, hsa-miR-4474-3p, hsa-miR-8077, hsa-miR-8073, hsa-miR-202-3p, hsa-miR-494-3p, hsa-miR-3976, hsa-miR-5581-5p, hsa-miR-616-5p, hsa-miR-1208, hsa-miR-29a-3p, hsa-miR-6814-5p, hsa-miR-3194-5p, hsa-miR-19b-2-5p, hsa-miR-4534, hsa-miR-122b-3p, hsa-miR-548g-5p, hsa-miR-4701-5p,
hsa-miR-6507-3p, hsa-miR-2116-3p, hsa-miR-635, hsa-miR-8071, hsa-miR-208b-3p, hsa-miR-200a-3p, hsa-miR-548c-3p, hsa-miR-3137, hsa-miR-4800-5p, hsa-miR-548q, hsa-miR-4699-3p, hsa-miR-6769a-3p, hsa-miR-363-3p, hsa-miR-4999-5p, hsa-miR-3606-3p, hsa-miR-5008-5p, hsa-miR-4313, hsa-miR-6738-3p, hsa-miR-5703, hsa-miR-488-5p, hsa-miR-4304, hsa-miR-3680-3p, hsa-miR-4749-5p, hsa-miR-1251-3p, hsa-miR-451a,
hsa-miR-6871-3p, hsa-miR-6754-5p, hsa-miR-6747-3p, hsa-miR-4477b, hsa-miR-6780a-3p, hsa-miR-4252, hsa-miR-659-3p, hsa-miR-892c-5p, hsa-miR-558, hsa-miR-6509-5p, hsa-miR-7515, hsa-miR-125b-1-3p, hsa-miR-890, hsa-miR-548i, hsa-miR-3179, hsa-miR-4436b-5p, hsa-miR-4741, hsa-miR-122-5p, hsa-miR-1207-5p, hsa-miR-541-5p, hsa-miR-3919, hsa-miR-4711-5p, hsa-miR-1244, hsa-miR-4423-5p, hsa-miR-509-5p,
hsa-miR-224-3p, hsa-miR-548ad-5p, hsa-miR-4537, hsa-miR-3191-3p, hsa-miR-519c-3p, hsa-miR-4322, hsa-miR-3120-5p, hsa-miR-7847-3p, hsa-miR-6862-5p, hsa-miR-4506, hsa-miR-181a-5p, hsa-miR-4319, hsa-miR-21-5p, hsa-miR-466, hsa-miR-584-5p, hsa-miR-6760-5p, hsa-miR-143-5p, hsa-miR-4468, hsa-miR-640, hsa-miR-103a-3p, hsa-miR-3908, hsa-miR-4433a-3p, hsa-miR-4316, hsa-miR-5697, hsa-miR-4660,
hsa-miR-624-5p, hsa-miR-4795-5p, hsa-miR-1908-3p, hsa-miR-23a-5p, hsa-miR-576-5p, hsa-miR-125b-2-3p, hsa-miR-4456, hsa-miR-513b-3p, hsa-let-7a-3p, hsa-miR-6884-3p, hsa-miR-302e, hsa-miR-548n, hsa-miR-379-3p, hsa-miR-4454, hsa-miR-4711-3p, hsa-miR-3188, hsa-miR-6848-3p, hsa-miR-520e-3p, hsa-miR-3605-5p, hsa-miR-374a-3p, hsa-miR-4450, hsa-miR-3125, hsa-miR-205-3p, hsa-miR-4670-3p, hsa-miR-3612,
hsa-miR-3666, hsa-miR-3614-3p, hsa-miR-4422, hsa-miR-532-3p, hsa-miR-5010-5p, hsa-miR-378i, hsa-miR-516b-5p, hsa-miR-3943, hsa-miR-6503-3p, hsa-miR-555, hsa-miR-548u, hsa-miR-619-5p, hsa-miR-588, hsa-miR-6892-3p, hsa-miR-4310, hsa-miR-708-3p, hsa-miR-4263, hsa-miR-4723-3p, hsa-miR-198, hsa-miR-548au-3p, hsa-miR-1266-3p, hsa-miR-637, hsa-miR-383-3p, hsa-miR-6822-5p, hsa-miR-374b-5p,
hsa-miR-147a, hsa-miR-6722-3p, hsa-miR-5582-3p, hsa-miR-1305, hsa-miR-6774-5p, hsa-miR-342-3p, hsa-miR-5197-5p, hsa-miR-32-3p, hsa-miR-6888-3p, hsa-miR-139-3p, hsa-miR-3609, hsa-miR-4472, hsa-miR-4311, hsa-miR-100-3p, hsa-miR-3689c, hsa-miR-19b-3p, hsa-miR-4502, hsa-miR-7973, hsa-miR-3925-5p, hsa-miR-139-5p, hsa-miR-7151-5p, hsa-miR-499b-5p, hsa-miR-7977, hsa-miR-6749-3p, hsa-miR-378b,
hsa-miR-4482-5p, hsa-miR-3690, hsa-miR-6134, hsa-miR-483-3p, hsa-miR-1343-3p, hsa-miR-6881-3p, hsa-miR-5585-3p, hsa-miR-7151-3p, hsa-miR-130a-3p, hsa-miR-6086, hsa-miR-548d-3p, hsa-miR-6515-5p, hsa-miR-378g, hsa-miR-342-5p, hsa-miR-505-3p, hsa-miR-378f, hsa-miR-577, hsa-miR-5696, hsa-miR-3200-5p, hsa-miR-3164, hsa-miR-3065-3p, hsa-miR-3663-5p, hsa-miR-6501-5p, hsa-let-7d-5p, hsa-miR-5581-3p,
hsa-miR-4679, hsa-miR-6852-5p, hsa-miR-4760-3p, hsa-miR-6783-5p, hsa-miR-3913-5p, hsa-miR-3120-3p, hsa-miR-106b-5p, hsa-miR-499b-3p, hsa-miR-744-3p, hsa-miR-5003-3p, hsa-miR-1228-3p, hsa-miR-4804-5p, hsa-miR-296-3p, hsa-miR-4659b-3p, hsa-miR-27a-5p, hsa-miR-924, hsa-miR-544b, hsa-miR-365b-3p, hsa-miR-631, hsa-miR-1248, hsa-miR-196b-3p, hsa-miR-222-5p, hsa-miR-140-3p, hsa-miR-2277-3p, hsa-miR-3165,
hsa-miR-4270, hsa-miR-154-3p, hsa-miR-3614-5p, hsa-miR-548t-5p, hsa-miR-370-3p, hsa-miR-4684-5p, hsa-miR-3130-5p, hsa-let-7e-5p, hsa-miR-4501, hsa-miR-769-3p, hsa-miR-302b-5p, hsa-miR-181b-5p, hsa-miR-23b-3p, hsa-miR-3714, hsa-miR-181a-3p, hsa-miR-6760-3p, hsa-miR-8081, hsa-miR-922, hsa-miR-18a-3p, hsa-miR-6861-3p, hsa-miR-1827, hsa-miR-6817-3p, hsa-miR-548ao-5p, hsa-miR-6814-3p, hsa-miR-4524b-3p,
hsa-miR-668-3p, hsa-miR-6840-3p, hsa-miR-4786-5p, hsa-miR-196a-3p, hsa-miR-548ac, hsa-miR-181c-5p, hsa-miR-7856-5p, hsa-miR-548l, hsa-miR-6513-3p, hsa-miR-543, hsa-miR-1260b, hsa-miR-3928-3p, hsa-miR-5189-5p, hsa-miR-504-5p, hsa-miR-3681-5p, hsa-miR-6511b-5p, hsa-miR-3155a, hsa-miR-3663-3p, hsa-miR-518c-3p, hsa-miR-5702, hsa-miR-137-3p, hsa-miR-1178-3p, hsa-miR-6821-3p, hsa-miR-4647, hsa-miR-182-5p,
hsa-miR-3667-3p, hsa-miR-3941, hsa-miR-19b-1-5p, hsa-miR-372-3p, hsa-miR-887-5p, hsa-miR-4473, hsa-miR-3064-3p, hsa-miR-10a-5p, hsa-miR-151a-5p, hsa-miR-4712-5p, hsa-miR-6787-3p, hsa-miR-6807-5p, hsa-miR-3646, hsa-miR-4766-3p, hsa-miR-548ak, hsa-miR-181a-2-3p, hsa-miR-4423-3p, hsa-miR-4295, hsa-miR-3160-5p, hsa-miR-500a-3p, hsa-miR-487b-3p, hsa-miR-6788-5p, hsa-miR-4639-3p, hsa-miR-371b-5p, hsa-miR-4722-3p,
hsa-miR-6867-3p, hsa-miR-223-5p, hsa-miR-149-5p, hsa-miR-6773-3p, hsa-miR-5190, hsa-miR-6865-5p, hsa-miR-548at-3p, hsa-miR-21-3p, hsa-miR-6081, hsa-miR-567, hsa-miR-1470, hsa-miR-6859-5p, hsa-miR-5006-3p, hsa-miR-1910-5p, hsa-miR-1537-5p, hsa-miR-6815-5p, hsa-miR-4732-5p, hsa-miR-208a-3p, hsa-miR-4327, hsa-miR-27a-3p, hsa-miR-2278, hsa-miR-4728-5p, hsa-miR-122b-5p, hsa-miR-4284, hsa-miR-99b-3p,
hsa-miR-4512, hsa-miR-4747-5p, hsa-miR-586, hsa-miR-548ai, hsa-miR-7154-5p, hsa-miR-8059, hsa-miR-155-3p, hsa-miR-1268a, hsa-miR-1247-3p, hsa-miR-4796-3p, hsa-miR-450b-5p, hsa-miR-6719-3p, hsa-miR-30e-3p, hsa-miR-106b-3p, hsa-miR-3619-3p, hsa-miR-32-5p, hsa-miR-1304-5p, hsa-miR-6761-5p, hsa-miR-654-3p, hsa-miR-574-5p, hsa-miR-6894-5p, hsa-miR-548e-5p, hsa-miR-655-3p, hsa-miR-7706, hsa-miR-7978,
hsa-miR-1303, hsa-miR-6869-5p, hsa-miR-6855-5p, hsa-miR-3619-5p, hsa-miR-4762-5p, hsa-miR-1202, hsa-miR-5193, hsa-miR-4511, hsa-miR-4267, hsa-miR-6512-3p, hsa-miR-548ah-5p, hsa-miR-659-5p, hsa-miR-4762-3p, hsa-miR-6833-5p, hsa-miR-548o-5p, hsa-miR-4693-5p, hsa-miR-33a-5p, hsa-miR-623, hsa-miR-664a-5p, hsa-miR-29a-5p, hsa-miR-451b, hsa-miR-1976, hsa-miR-6734-3p, hsa-miR-615-3p, hsa-miR-4709-5p,
hsa-miR-2682-3p, hsa-miR-6875-5p, hsa-miR-3622b-5p, hsa-miR-3617-3p, hsa-miR-548g-3p, hsa-miR-4737, hsa-miR-544a, hsa-miR-6886-5p, hsa-miR-4703-5p, hsa-miR-676-5p, hsa-miR-675-3p, hsa-miR-618, hsa-miR-1226-3p, hsa-miR-570-3p, hsa-miR-6832-5p, hsa-miR-4758-3p, hsa-miR-580-5p, hsa-miR-500b-3p, hsa-miR-215-3p, hsa-miR-4795-3p, hsa-miR-146b-5p, hsa-miR-4664-5p, hsa-miR-548w, hsa-miR-3115, hsa-miR-4799-5p,
hsa-miR-6766-5p, hsa-miR-4524b-5p, hsa-miR-629-3p, hsa-miR-4715-3p, hsa-miR-4500, hsa-miR-145-5p, hsa-miR-3675-3p, hsa-miR-6505-5p, hsa-let-7c-5p, hsa-miR-338-3p, hsa-miR-6084, hsa-miR-4662a-3p, hsa-miR-8085, hsa-miR-5693, hsa-miR-761, hsa-miR-1267, hsa-miR-8054, hsa-miR-29b-3p, hsa-miR-5591-3p, hsa-miR-4516, hsa-miR-7110-5p, hsa-miR-6756-3p, hsa-miR-124-5p, hsa-miR-4764-3p, hsa-miR-548x-5p,
hsa-miR-4487, hsa-miR-4635, hsa-miR-6715b-3p, hsa-miR-507, hsa-miR-7-5p, hsa-miR-630, hsa-miR-5692b, hsa-miR-4526, hsa-miR-31-5p, hsa-miR-595, hsa-miR-3671, hsa-miR-382-3p, hsa-miR-1256, hsa-miR-484, hsa-miR-6790-3p, hsa-miR-522-3p, hsa-miR-18b-5p, hsa-miR-4486, hsa-miR-495-5p, hsa-miR-4724-5p, hsa-miR-185-5p, hsa-miR-4801, hsa-miR-375-3p, hsa-miR-877-5p, hsa-miR-4301,
hsa-miR-7160-5p, hsa-miR-16-5p, hsa-miR-6809-3p, hsa-miR-889-5p, hsa-miR-651-3p, hsa-miR-3144-5p, hsa-miR-6502-3p, hsa-miR-516a-3p, hsa-miR-4253, hsa-miR-1247-5p, hsa-miR-4646-3p, hsa-miR-6829-3p, hsa-miR-1255a, hsa-miR-3129-3p, hsa-miR-27b-3p, hsa-miR-7159-5p, hsa-miR-548av-3p, hsa-miR-4735-3p, hsa-miR-125a-5p, hsa-miR-6777-3p, hsa-miR-766-3p, hsa-miR-6758-5p, hsa-miR-4726-3p, hsa-miR-411-3p, hsa-miR-1227-3p,
hsa-miR-1297, hsa-miR-3192-3p, hsa-miR-186-3p, hsa-miR-302a-5p, hsa-miR-625-3p, hsa-miR-101-3p, hsa-miR-642b-5p, hsa-miR-6778-3p, hsa-let-7b-3p, hsa-miR-6805-5p, hsa-miR-378c, hsa-miR-557, hsa-miR-4257, hsa-miR-208b-5p, hsa-miR-3202, hsa-miR-5684, hsa-miR-3678-5p, hsa-miR-6837-5p, hsa-miR-143-3p, hsa-miR-17-3p, hsa-miR-4769-5p, hsa-miR-6740-5p, hsa-miR-581, hsa-miR-516a-5p, hsa-miR-520h,
hsa-miR-3134, hsa-miR-585-5p, hsa-miR-150-3p, hsa-miR-301b-5p, hsa-miR-660-3p, hsa-miR-4700-3p, hsa-miR-520d-5p, hsa-miR-1200, hsa-miR-224-5p, hsa-miR-1-3p, hsa-miR-450a-2-3p, hsa-miR-6499-3p, hsa-miR-2054, hsa-miR-128-1-5p, hsa-miR-6878-5p, hsa-miR-579-3p, hsa-miR-4688, hsa-miR-378a-3p, hsa-miR-4490, hsa-miR-5689, hsa-miR-6506-5p, hsa-miR-4530, hsa-miR-30e-5p, hsa-miR-4736, hsa-miR-510-3p,
hsa-miR-6875-3p, hsa-miR-4437, hsa-miR-3150a-3p, hsa-miR-153-3p, hsa-miR-518e-5p, hsa-miR-6791-3p, hsa-miR-3199, hsa-miR-513c-5p, hsa-miR-3126-5p, hsa-miR-6759-5p, hsa-miR-552-3p, hsa-miR-216a-3p, hsa-miR-874-3p, hsa-miR-518f-5p, hsa-miR-365b-5p, hsa-miR-642a-5p, hsa-miR-409-3p, hsa-miR-92a-3p, hsa-miR-369-3p, hsa-miR-573, hsa-miR-4716-3p, hsa-miR-3124-3p, hsa-miR-7155-3p, hsa-miR-7114-5p, hsa-miR-4722-5p,
hsa-miR-4485-5p, hsa-miR-4672, hsa-miR-3180
